Organism: Mus musculus
Source: Enrichr library MGI Mammalian Phenotype Level 4 2024
Set type: genes associated with a phenotype
Resource: http://www.informatics.jax.org/

Genes (20):
- Slc26a4 (solute carrier family 26, member 4)
- Hes5 (hes family bHLH transcription factor 5)
- Pou4f3 (POU domain, class 4, transcription factor 3)
- Rest (RE1-silencing transcription factor)
- Pax3 (paired box 3)
- Lmx1a (LIM homeobox transcription factor 1 alpha)
- Atg5 (autophagy related 5)
- Pax2 (paired box 2)
- Otog (otogelin)
- Kcnq1 (potassium voltage-gated channel, subfamily Q, member 1)
- Hes1 (hes family bHLH transcription factor 1)
- Atg4b (autophagy related 4B, cysteine peptidase)
- Eya1 (EYA transcriptional coactivator and phosphatase 1)
- Fgf10 (fibroblast growth factor 10)
- Fgf3 (fibroblast growth factor 3)
- Otx1 (orthodenticle homeobox 1)
- Tbx10 (T-box 10)
- Oc90 (otoconin 90)
- Cachd1 (cache domain containing 1)
- Hmx3 (H6 homeobox 3)

Set: Abnormal Utricle Morphology MP:0006090
